SNF1 (AMP-activated serine/threonine-protein kinase catalytic subunit SNF1)
Saccharomyces cerevisiae, TFLink, small-scale evidence

Targets (4):
- BCY1 (cAMP-dependent protein kinase regulatory subunit BCY1): quantitative reverse transcription pcr [Yeastract]; PMID 28812308, 24170807
- TPK1 (cAMP-dependent protein kinase catalytic subunit TPK1): quantitative reverse transcription pcr [Yeastract]; PMID 28812308, 24170807
- TPK2 (cAMP-dependent protein kinase catalytic subunit TPK2): quantitative reverse transcription pcr [Yeastract]; PMID 28812308, 24170807
- TPK3 (cAMP-dependent protein kinase catalytic subunit TPK3): quantitative reverse transcription pcr [Yeastract]; PMID 28812308, 24170807
